GO term: peptidyl-lysine crotonylation
Species: Mus musculus
Database: Gene Ontology annotations
Description: The crotonylation of a lysine residue in a protein. Crotonyl is the univalent radical CH3-CH=CH-CO- derived from crotonic acid.
Identifier: GO:0140066
Parent terms: is a protein acylation
Aspect: biological process
Evidence codes: ISO sequence orthology; ISS sequence or structural similarity

Genes annotated directly (1):
- Ep300 (E1A binding protein p300): involved in, ISS; ISO
